CHEMBL2178804
Homo sapiens, Probes & Drugs

Targets (7):
- NTRK1 (neurotrophic receptor tyrosine kinase 1): biochemical pActivity 5.4
- JAK2 (Janus kinase 2): biochemical pActivity 10.0; cellular pActivity 8.27
- FYN (FYN proto-oncogene, Src family tyrosine kinase): biochemical pActivity 5.3
- NTRK3 (neurotrophic receptor tyrosine kinase 3): biochemical pActivity 5.89
- CYP3A4 (cytochrome P450 family 3 subfamily A member 4): biochemical pActivity 5.24
- NTRK2 (neurotrophic receptor tyrosine kinase 2): biochemical pActivity 5.27
- ROS1 (ROS proto-oncogene 1, receptor tyrosine kinase): biochemical pActivity 4.82
